Organism: Xenopus tropicalis
Source: Alliance of Genome Resources disease annotations
Evidence codes: IEA electronic annotation

Associated genes (1):
- rpgr (retinitis pigmentosa GTPase regulator): implicated via orthology, IEA based on RPGR (Hsa)

Disease: X-linked atrophic macular degeneration
A macular degeneration characterized by macular atrophy causing progressive loss of visual acuity with minimal peripheral visual impairment that has material basis in hemizygous mutation in RPGR on chromosome Xp11.4.
Identifier: DOID:0112157
Parent terms: is a X-linked recessive disease; is a X-Linked Macular Dystrophy
